Gene set: RLF human tf ARCHS4 coexpression
Species: Homo sapiens
Database: Enrichr library ARCHS4 TFs Coexp
Set type: genes whose expression correlates most with the named gene across public RNA-seq samples
Resource: http://amp.pharm.mssm.edu/archs4

Genes (299):
GNA13, MED13, KAT6A, CEP170, KLHL24, LRRC37A15P, CPEB4, AHCTF1, MYSM1, TRIM36, RAB3GAP1, MYCBP2, SHPRH, FGF12, DCAF16, HELZ, KDM5B, ZFC3H1, HDAC2, ATF7IP, SMG1P2, MTF1, MEX3C, BMP8B, ZBTB5,
NIN, CH17-262O2.1, DICER1, SUCO, TMEM33, ARL5B, RP11-606P2.1, RFX3, MTRNR2L12, RAB8B, USP47, MORF4L2, EFCAB7, ATF2, MORC3, ASH1L, TNPO1, DDX6, RBBP6, IWS1, RESF1, PCF11, KIF5B, PUM1, CCNJ,
ZC3H15, BRWD3, BCLAF1, APC, RANBP2, LATS1, TNKS, TAF1, PAIP1, KDM3A, KLHL9, RP5-1021I20.4, RIF1, HECTD2, ZBTB37, EPC1, FZD3, GPCPD1, CXADR, USP24, XRN1, ALMS1, CHD1, WSB1, GGNBP2,
VEZT, ZNF644, PJA2, ZPBP2, DMXL1, USP34, EPHA4, USF1P1, WAPL, ZBTB43, NAA15, MED17, ATAD2B, CCDC88A, PELI1, UBXN7, APAF1, KMT2E, FCF1P5, BRAF, MED13L, ZNF776, ZNF160, CEP95, HEATR1,
ERLEC1P1, TAOK1, SDE2, RBM12B, SLC16A14, CDK17, ZDBF2, PPP4R2, ANKHD1, RBM39, RAB1A, ZNF451, ZNF292, MAPK8, SMG1, NCOA2, TTC3, PPIL4, BIRC6, RICTOR, HAPSTR1, ZNF90P2, BTBD10, PCDHB17P, BTAF1,
OSBPL8, BACH1, SRSF3, AC069257.6, SETX, GLULP5, BLTP3B, AL109923.1, EFR3B, PRR14L, MIB1, DHX15, CELF1, ZFR, ZNF280C, PPP1R15B, CA10, MAP2, ADAM20, DOP1A, CREB1, SNIP1, TUT7, MAP3K2, ZBTB21,
FEM1C, RP11-212F11.1, ZNF770, PHIP, SEC24A, ATG2B, FUBP1, PAQR3, GTF2B, MAPK6, BNIP3, NAA25, ZNF614, UBE3A, BLTP1, GDAP2, CCDC93, SETD2, EDRF1, MKLN1, ZNF460, RO60, AGTPBP1, SF3B1, SETP11,
RELCH, SLIT2, PTBP2, NAP1L4P1, RNMT, WTAP, GGNBP1, HIF1A, BRWD1, DDX3X, PDZRN4, ZBTB1, TRIP12, SYCP2L, BDP1, TET2, CCNT2, SPAG9, RP11-553K23.2, CHD2, SIRT1, VCPIP1, TOX, LCOR, LTN1,
TCERG1, KMT2C, JMY, NIPBL, RLIM, OGA, VPS13B, KPNA1, AFF4, UBR5, ZBTB11, RABGEF1, ANKRD12, JMJD1C, CEP85L, ZBTB26, SPEN, ERCC6L2, RGPD1, LHX6, CEP350, GNAI3, ASCC3, USP37, SEC24B,
TULP4, RP11-201O14.1, ESCO1, KDM4C, ARRDC3, ZNF407, CAP1, P4HA1, HBP1, OVGP1, EP300, HCRTR2, NUFIP2, DIS3, ARL17B, ZBTB10, PSME4, ATP11B, SP3, NFAT5, PHF3, TET3, KDM7A, ZNF267, PIK3C2A,
HSF2, RNF146, RP11-60E8.4, SOX11, SDHCP3, COG5, PAPOLA, UBQLN1, HERC1, ARID4B, EPHA5, ZNF254, RSRC2, KDM5A, ATRX, TOPBP1, DMXL2, TP53BP1, PTP4A1, KIDINS220, BCOR, CCP110, NUP153, ZNF805, DDX5,
SCAF8, SPATA31F3, NOL4, KDM6A, RSPRY1, NUP58, RP11-113K21.1, NBEA, WDR26, FNBP1L, RBM12, RGPD2, MGA, PPT1, FRYL, PGAP1, RGPD8, RP11-449H3.3, UBE2Q2P2, RB1CC1, SYNE2, CCNT1, ZNF91, CTDSPL2
